Organism: Homo sapiens
Source: Harmonizome dataset DrugBank Drug Targets
Set type: drug
Association: protein-drug associations by manual literature curation
Measurement: association by literature curation

Genes (47):
ABCB1, CHRM2, CYP2D6, HRH2, HTR7, OPRM1, CYP1A2, HTR1D, CHRM3, ADRB1, CYP2C9, ORM1, CYP2B6, ADRA1B, CHRM4, NTRK1, ADRB3, KCNA1, HTR1B, NTRK2, CYP3A5, SIGMAR1, ADRA2A, ADRB2, SLC6A2,
HTR2A, ADRA1D, ALB, CYP2C19, HTR6, HTR1A, KCNQ3, KCND3, OPRD1, CYP3A4, HTR2C, KCNQ2, OPRK1, CYP2E1, CHRM1, KCND2, HRH4, CHRM5, HRH1, ADRA1A, CYP2C8, SLC6A4

Gene set: Amitriptyline
An organic tricyclic compound that is 10,11-dihydro-5H-dibenzo[a,d][7]annulene substituted by a 3-(dimethylamino)propylidene group at position 5. (Chemical Entities of Biological Interest Ontology, CHEBI_2666)
Link: http://www.drugbank.ca/drugs/DB00321
